Organism: Homo sapiens
Source: Harmonizome dataset PFOCR Pathway Figure Associations 2024
Set type: pathway
Association: protein-pathway associations extracted from figures in published literature
Measurement: association by literature curation

Genes (13):
ELK1 GSDMD IL1RAP IRAK1 IRAK4 IRF3 IRF7 MYD88 TAB1 TAB2 TAB3 TBK1 TRAF6

Set: PMC10383966__F1
Pellino Proteins in Viral Immunity and Pathogenesis (Pathway Figure Optical Character Recognition, )
Study: PMC10383966
Link: https://pfocr.wikipathways.org/figures/PMC10383966__F1.html
